microRNA set: mir-6132
Organism: Homo sapiens
Source: miEAA, miRBase Family precursor

microRNAs (1):
- hsa-mir-6132
